# sodium:potassium:chloride symporter activity

Organism: Arabidopsis thaliana
Source: Gene Ontology annotations
Aspect: molecular function
Evidence codes: IDA direct assay

Enables the transfer of a solute or solutes from one side of a membrane to the other according to the reaction: Na+(out) + K+(out) + Cl-(out) = Na+(in) + K+(in) + Cl-(in).

Genes annotated directly (1):
- CCC1 (cation-chloride co-transporter 1): enables, IDA PMID:17355435

Identifier: GO:0008511
Synonyms: sodium/potassium/chloride symporter activity
Parent terms: is a potassium:sodium symporter activity; is a sodium:chloride symporter activity; is a potassium:chloride symporter activity
